Organism: Nakaseomyces glabratus CBS 138
Source: Gene Ontology annotations
Aspect: cellular component
Evidence codes: IEA electronic annotation

Genes annotated directly (1):
- KAR2 (Hsp70 family ATPase KAR2): located in, IEA

GO term: endoplasmic reticulum lumen
The volume enclosed by the membranes of the endoplasmic reticulum.
Identifier: GO:0005788
Synonyms: cisternal lumen; endoplasmic reticulum cisterna; ER cisterna; ER lumen
Parent terms: is a intracellular organelle lumen; part of endoplasmic reticulum
Child terms with annotated genes: perinuclear endoplasmic reticulum lumen (1); cortical endoplasmic reticulum lumen (1)
